Disease: ataxia telangiectasia
Species: Homo sapiens
Database: Alliance of Genome Resources disease annotations
Description: An autosomal recessive cerebellar ataxia that is characterized by cerebellar ataxia, telangiectases, immune defects, and a predisposition to malignancy and that has material basis in homozygous or compound heterozygous mutation in the ATM gene on chromosome 11q22.
Identifier: DOID:12704
Synonyms: AT; AT1; ataxia telangiectasia syndrome; Boder-Sedgwick syndrome; cerebello-oculocutaneous telangiectasia; Louis-Bar syndrome
Parent terms: is a autosomal recessive cerebellar ataxia; is a telangiectasis; is a primary immunodeficiency disease; is a Neurocutaneous Syndromes; is a DNA Repair-Deficiency Disorders
Child terms with annotated genes: ataxia-oculomotor apraxia 3 (1); ataxia-oculomotor apraxia 4 (1); Ataxia Telangiectasia Like Disorder (2)
Evidence codes: IAGP association of genotype and phenotype; IDA direct assay; IEA electronic annotation; IEP expression pattern

Associated genes (14):
- ATR (ATR checkpoint kinase): implicated via orthology, IEA based on MEC1 (Sce), mei-41 (Dme)
- IL2 (interleukin 2): implicated, IDA PMID:6432389
- TP73 (tumor protein p73): implicated via orthology, IEA based on p53 (Dme)
- IL6 (interleukin 6): marker, IEP PMID:26851119
- HDAC4 (histone deacetylase 4): implicated, IDA PMID:22466704 | marker, IEP PMID:22466704
- TP63 (tumor protein p63): implicated via orthology, IEA based on p53 (Dme)
- HSPA2 (heat shock protein family A (Hsp70) member 2): implicated via orthology, IEA based on Hsc70-4 (Dme)
- ATM (ATM serine/threonine kinase): implicated, IAGP | implicated via orthology, IEA based on Atm (Mmu), Atm (Rno), TEL1 (Sce), atm (Dre), atm-1 (Cel), te
- HSPA8 (heat shock protein family A (Hsp70) member 8): implicated via orthology, IEA based on Hsc70-4 (Dme)
- IFNG (interferon gamma): implicated, IDA PMID:6432389
- BIK (BCL2 interacting killer): implicated, IAGP PMID:19898928
- TP53 (tumor protein p53): implicated via orthology, IEA based on p53 (Dme)
- BAX (BCL2 associated X, apoptosis regulator): implicated, IAGP PMID:19898928
- BAK1 (BCL2 antagonist/killer 1): implicated, IAGP PMID:19898928

Further genes annotated to more specific terms (4):
- MRE11 (MRE11 double strand break repair nuclease)
- PCNA (proliferating cell nuclear antigen)
- PIK3R5 (phosphoinositide-3-kinase regulatory subunit 5)
- PNKP (polynucleotide kinase 3'-phosphatase)
